Organism: Homo sapiens
Source: Harmonizome dataset TISSUES Text-mining Tissue Protein Expression Evidence Scores
Set type: tissue
Association: protein-tissue associations from automated text-mining of biomedical literature
Measurement: association by text-mining

Genes (300):
CTBS MRPS7 CAMP PVALB FOS CST7 PTN BDNF TARDBP RTN4 TCEA1 VIM SLC1A2 CAPN15 AMT CALB1 PORCN COX5A SERF1B SERF1A SMUG1 ACHE TES ECI2 GYPE
FUS TMEM245 CMAS EFNB3 BCS1L C9orf72 CLIP1 SOD2 GAD2 LIN7B ORC4 MARCHF7 CXXC5 TIPARP GABBR1 ATP5PF HTR1A MAPT RBFOX3 ATF6B TH DNAJC19 ALG10 CHAT MECP2
SYP SOD1 SCX MFGE8 DNAJB2 GFAP EPHB3 NTF3 TOM1 EPHA4 GAD1 CALB2 GCH1 JAML EMX2 SPAST YIF1B CHRM1 SLC25A24 MAP2 TBC1D10A AIF1 OPTN FXR2 LRCH4
SKOR1 ASPSCR1 GRIA1 PSTPIP1 RPL28 ARPP21 DRD2 SLC1A3 GABRB3 NGF SLC7A4 CBS EMG1 CNTNAP2 GRIN2B TAGLN3 BCL11B LMNB1 DCX ATXN3 BTBD9 FOLH1 CTXN3 HTT THAP1
TBR1 CTNS IPO8 SLC17A6 ALS2 COPS2 MBD1 GRM2 PHF1 SRGAP1 BCHE UBA2 MPZL1 PINK1 WDR20 FOSB KIFC3 HNMT MMUT ANKK1 ACSM3 SGCE OPN3 RTN4R GRIN2A
NR2F1 CPN1 FEZF2 PAPOLB OTOR HIF3A GLG1 GABRB2 PDSS1 REEP1 KLK4 SAE1 MLXIPL ABCA8 CGA SLC8A2 AMH CPM KIF3A PDE8B ATP5MC3 NES MTR LRPPRC MT1B
GAP43 DBH SLC25A14 HTR2A CBLN2 CNTF CCT2 NVL CNR1 MCCC1 MAP2K5 LCOR SYN1 CPT1C SATB2 SST EMX1 MTX2 NOP56 SLC25A12 TGOLN2 EGR1 SLC1A6 FFAR1 SLC6A4
NAIP CROCC PCDH17 CIC HSPA1B STMN2 MAOA ELP1 ATP5F1A LSM1 NMS SDF4 CA4 KCNK9 CALY CST3 CHMP2B NEFL BMP2K FGF2 MIB2 ROBO1 CRBN KARS1 KIF5A
PRAC1 COMT SP6 MAPK13 NEUROD6 PPT2 LACTB SETX SLC6A1 CHN1 PCLO APOE PANK1 TAC1 WWC1 CFL1 DRD4 FIG4 NARS1 CSTB MBP PDYN EFHD1 USO1 SPTA1
PTMS SLC32A1 IRX2 SLC17A7 ANG TAS1R1 CHRNA4 MAPK14 DCTN1 HTR3A TOMM20 CASP3 DLST SLC25A27 SPG11 HSPA4 PLXNA4 MAOB KLHL17 RICTOR PRSS21 GDF7 ATP6AP1 INS PRND
PRSS3 KCNB2 SEMA5A LILRA6 MAG POLR2A DEDD CD68 AURKC LIN7A ERP29 INA SHC3 TPT1 CRMP1 C1QB RGS7 GDNF FRMD6 RASA1 KIF1B RPLP0 GAPDH LEP CHRM4
INTS11 ROBO3 FABP3 HIP1 GLP2R CNTN1 BAX LSAMP TCHH KEAP1 GRIA2 JUN RNASE2 CD9 PLP1 IARS1 MARCKS CNTN6 PSEN1 ALLC BHLHE22 COX8A NDUFB11 HSPA1A KCNA1

Gene set: motor cortex
The region of the cerebral cortex influencing movements of the face, neck and trunk, and arm and leg. (BRENDA Tissue and Enzyme Source Ontology, BTO_0004348)
